visceral heterotaxy 11
Mus musculus, Alliance of Genome Resources disease annotations

A visceral heterotaxy that is characterized by a failure to generate normal left-right visceral asymmetry during embryogenesis, which can result in heterotaxy syndrome or situs inversus totalis and that has material basis in homozygous or compound heterozygous mutation in the CFAP45 gene on chromosome 1q23.

Identifier: DOID:0051025
Synonyms: autosomal visceral heterotaxy 11 with male infertility; HTX11; Visceral Heterotaxy 11, Autosomal
Parent terms: is a autosomal recessive disease; is a male infertility; is a Visceroatrial Heterotaxy, Autosomal Recessive
Evidence codes: IEA electronic annotation

Associated genes (1):
- Cfap45 (cilia and flagella associated protein 45): implicated via orthology, IEA based on CFAP45 (Hsa)
